ZNF778 (zinc finger protein 778)
Homo sapiens, ChEA3 tissue library, breast

Content: genes co-expressed with the factor in samples of this tissue

Co-expressed genes (300):
PHLPP2, FANCD2, RAD51C, TTF2, ADAT1, TUBD1, TBC1D30, POLQ, BRIP1, HIPK1, TRIM37, RPS6KB1, USP10, PSMD6, PGAM5, GRHL2, ZYG11A, PPM1D, BRI3BP, TUBA5P, SF3B3, KICS2, CCDC83, TRNT1, RFWD3,
INTS2, AP1G1, ALG10, ATMIN, NDUFB8P2, CPSF2, ARID2, BRCA2, DCTN5, HEATR6, WWOX, ZSWIM5, SPPL2A, CDH26, H3C6, KLHL36, PHTF1, NCOA3, LIN54, H4C6, AMZ1, APPBP2, USP32, COG8, ZNF681,
MYO5C, BCAS3, H2AC10P, PARD6B, SKA2, ABAT, ZNF28, ZNF100, ACKR3, PPM1L, MED13, EMP2, DDX19A, ATXN7, ZNF525, USP37, NRAS, DTWD2, GAN, STYX, SLC9A2, ZNRF1, CHRNA5, EML1, FUT9,
KBTBD7, DCLRE1B, SCAI, ZNF594, H2BC6, AP4B1, TLK2, POLA2, STX17, CSDE1, TICRR, ZNF714, ZNF718, SAMD15, MPZL3, GAPVD1, MRPS23, ACVR2B, PRMT6, MLYCD, GABPB1, ZNF429, CAND1, CFAP206, CBX5,
TRPM7, LRRC37A16P, ATF7IP2, TIMELESS, TMED8, GBX2, PANK1, PPM1H, BCAS2, H4C4, DGKE, SIKE1, TYW2, NUP107, RNF115, ZNF761, SPECC1, CHEK2, USP6NL, RP11-15E18.5, SBNO1, LRRC58, ALG10B, RP1-34B20.21, ZNF732,
MCM9, PCDHGA1, PPM1E, METTL6, GPALPP1, NBPF1, ATAD2B, SYTL2, RIPPLY3, AP4E1, CENPN, VSIG10, ZFP1, SFXN2, ZNF876P, SPATS2, B3GALNT1, H2BC10, INIP, QTRT2, TRIM24, RP5-1073F15.1, ZNF701, DTNA, PCDHA10,
H2AC8, FBXO22, ZDHHC20, C3orf49, ALG1L1P, IQANK1, KSR2, MREG, ZBTB11, ZNF765, MARVELD3, DAAM1, TYW5, HENMT1, DNAJC14, UBE4A, GEN1, SLC2A3P4, SENP1, TPD52L1, TTC5, TDG, ZNF286A, USP15, ATP6V0A2,
ZNF850, MPHOSPH9, ALDH5A1, H2BC7, CCNF, ZNF730, PRR11, H2BC8, ZBTB35, FANCA, NSD1, PCCB, BTBD7, RP11-381E24.4, PDPR, FBXO21, CEP15, SPC24, BMP7, SGO1, TPM3P9, ZNF623, ZNF619, DNAJC22, WDR88,
ZNF724, AC136289.1, MTMR4, CYB561D1, FANCI, IREB2, POLE, ERCC4, H3C8, NBPF3, AP4S1, RP11-43F13.1, H3C7, ARPP19, AC004381.6, TBK1, ACSF3, MPPED2, EXOSC6, ZNF726, MCM2, GRTP1, FANCM, EAF1, ZBED6,
CTCF, ZFP90, TBX2, ZRANB3, ZNF616, SMG8, GPHRA, DDB2, CTD-2245F17.3, NCAM2, SETDB1, ZNF252P, ANKRD18B, ESPL1, MPP7, NR5A2, BCAS4, PCDHA11, PPP6R3, LHX1, SPRYD4, LCOR, ADRA2C, FAM106DP, MEIOC,
CWF19L1, RP5-1049G16.4, AGO2, POLE3, SPRING1, WDR89, BLM, TRIM59, ZNF268, METTL2A, RP11-252A24.2, ZNF440, ZIC4, ZNF736, CCDC170, XRCC2, NELFCD, ZNF564, PARPBP, GPHRB, MOCS3, NMD3, STXBP4, DCP2, KDM5B,
ZNF250, PCDHB13, RNF223, RANBP17, DZIP3, SLC25A24, NUCKS1, GFRA1, LLPH, DNAL1, RAD54B, USP8, PRPSAP2, ZNF772, HSPA8P15, MCM4, ELK4, CCDC117, DTD2, EFR3B, RFC3, GDF11, GPATCH2, MARVELD2, TBL1X
